Organism: Homo sapiens
Source: Enrichr library GO Biological Process 2026
Set type: genes annotated to a Gene Ontology biological process
Resource: http://www.geneontology.org/

Genes (127):
CDH5 JUP SIRT1 HMGA2 EPHA1 RAPGEF3 PDCD6 BTG1 NOS3 PIK3R6 NINJ1 HIF1A DLL1 KDR TMIGD2 FOXC2 GDF2 ZC3H12A CXCR3 NODAL SFRP2 HYAL1 GRN SASH1 F3
HTN1 HIPK2 ZNF304 PRKD2 HSPB1 ZG16B TWIST1 MDK GATA2 CTNNB1 S100A1 FGF18 MYDGF KLF4 HPSE PKM THBS1 ITGAX CHRNA7 TNN VEGFB AGO2 CHI3L1 ADAM12 RHOB
VEGFA STIM1 RUNX1 WNK1 ECM1 TGM2 BMPER FGF1 PIK3CD TIE1 HSPB6 SIRT6 ANGPT4 TJP1 PRKD1 PDCL3 RRAS GAB1 SMOC2 ITGB1 SMAD1 APELA JAK1 PDPK1 HMOX1
EMILIN2 FGF2 VASH2 ANGPTL3 AGGF1 ANXA3 CD34 RTN4 PLCG1 PRKCB AQP1 CLIC3 TNFSF12 ITGB8 SP1 ISL1 CXCL8 WNT5A EMP2 JMJD8 LRG1 PTGIS EMC10 CCR3 MTDH
FUT1 SERPINE1 IL1B HIPK1 CYP1B1 IL1A RLN2 GATA4 DSG2 ADM2 BRCA1 SEMA5A ETS1 HK2 PAK4 PRKCA SPHK1 FLT1 XBP1 RAMP2 TEK NTRK1 ANGPTL4 CD40 APLNR
ITGA5 GATA6

Gene list: Positive Regulation of Angiogenesis (GO:0045766)
